Organism: Homo sapiens
Source: Harmonizome
Target genes of microRNAs from published experiments

## hsa-miR-615-5p
Genes: IGF2

## hsa-miR-624-5p
Genes: PTPRG

## hsa-miR-3620-3p
Genes: ANO6, APP, NCAPD2, UTP3

## hsa-miR-199b-5p
Genes: ERBB2, HES1, HIF1A, LAMC2, SET

## hsa-miR-103a-2-5p
Genes: HOMER2, IDH3B, NAT9

## mmu-miR-210-3p
Genes: NFKB1

## hsa-miR-455-5p
Genes: BCDIN3D, DRG1, PCCA, TRIM23

## hsa-miR-216b-5p
Genes: CSNK2A1

## hsa-miR-30d-3p
Genes: CAMKV

## hsa-miR-494-3p
Genes: BMAL1, BCL2L11, PTEN

## hsa-miR-15b-3p
Genes: PTPRF, RND2

## hsa-miR-3663-3p
Genes: CCT6A

## hsa-let-7c*
Genes: ATP6V1F, NMNAT2

## hsa-miR-1228-3p
Genes: EIF2B1, IL1RAP, MOAP1

## hsa-miR-659-3p
Genes: GRN

## hsa-miR-3676-3p
Genes: CTC1, DAG1, DYNC1LI2, PGD, PIAS4, USP7

## kshv-miR-K12-3-5p
Genes: LRRC8D, SNU13

## mmu-miR-24-2-5p
Genes: PRKCA

## hsa-miR-548j-5p
Genes: KATNAL1

## hsa-miR-1226-5p
Genes: ATP6AP1, MAP3K7

## hsa-miR-139-3p
Genes: MTDH

## hsa-miR-616-5p
Genes: ATP7B, DRG2

## hsa-miR-369-5p
Genes: DNMT3A, DNMT3B, FABP4

## hsa-miR-3198
Genes: SLC25A5

## hsa-miR-520b
Genes: CCND1, CD46, CDKN1A, MAP3K2, MICA, PFKP

## hsa-miR-182-3p
Genes: ZNG1A, RPS6, SLC35B4

## hsa-miR-519e-3p
Genes: CDKN1A

## hsa-miR-522-3p
Genes: FXN, SOX2

## hsa-miR-885-5p
Genes: CDK2, MCM5

## hsa-miR-10a-3p
Genes: ACLY, CLIC4, GCFC2, GTF2I, NCBP2, VPS13D


Collection: MiRTarBase microRNA Targets
